GO term: isoprenoid biosynthetic process
Species: Mus musculus
Database: Gene Ontology annotations
Description: The chemical reactions and pathways resulting in the formation of an isoprenoid compound, isoprene (2-methylbuta-1,3-diene) or compounds containing or derived from linked isoprene (3-methyl-2-butenylene) residues.
Identifier: GO:0008299
Synonyms: isoprenoid anabolism; isoprenoid biosynthesis; isoprenoid formation; isoprenoid synthesis
Parent terms: is a isoprenoid metabolic process; is a lipid biosynthetic process
Child terms with annotated genes: isopentenyl diphosphate biosynthetic process (8); polyprenol biosynthetic process (1); terpenoid biosynthetic process (29)
Aspect: biological process
Evidence codes: IBA biological aspect of ancestor; IDA direct assay; IEA electronic annotation; ISO sequence orthology

Genes annotated directly (4):
- Ggps1 (geranylgeranyl diphosphate synthase 1): involved in, IEA; IBA
- Hmgcr (3-hydroxy-3-methylglutaryl-Coenzyme A reductase): involved in, IEA; IBA
- Pdss1 (prenyl (solanesyl) diphosphate synthase, subunit 1): involved in, IDA PMID:16262699; IEA; IBA; ISO
- Pdss2 (prenyl (solanesyl) diphosphate synthase, subunit 2): involved in, IDA PMID:16262699; IEA; IBA; ISO

Genes annotated directly: involved in, IEA (5):
- Coq2 (coenzyme Q2 4-hydroxybenzoate polyprenyltransferase)
- Crppa (CDP-L-ribitol pyrophosphorylase A)
- Fdps (farnesyl diphosphate synthetase)
- Hmgcs1 (3-hydroxy-3-methylglutaryl-Coenzyme A synthase 1)
- Hmgcs2 (3-hydroxy-3-methylglutaryl-Coenzyme A synthase 2)

Genes annotated directly: involved in, IEA; ISO (4):
- Idi1 (isopentenyl-diphosphate delta isomerase)
- Mvd (mevalonate (diphospho) decarboxylase)
- Mvk (mevalonate kinase)
- Idi2 (isopentenyl-diphosphate delta isomerase 2)

Further genes annotated to more specific terms (23):
Acat2, Aldh1a1, Aldh1a2, Aldh1a3, Aldh1a7, Aldh8a1, Aox1, Ces1e, Cyp1a1, Dhdds, Dhrs3, Dhrs9, Dolk, Dpm1, Dpm2, Dpm3, Lss, Pmvk, Rbp1, Rdh10, Rdh16, Rdh9, Rpe65
